abi3
Homo sapiens, Harmonizome dataset GeneRIF Biological Term Annotations

ABI family, member 3. This gene encodes a member of an adaptor protein family. Members of this family encode proteins containing a homeobox homology domain, proline rich region and Src-homology 3 (SH3) domain, and are components of the Abi/WAVE complex which regulates actin polymerization. The encoded protein inhibits ectopic metastasis of tumor cells as well as cell migration. This may be accomplished through interaction with p21-activated kinase. Alternative splicing results in multiple transcript variants. [provided by RefSeq, Sep 2013] (NCBI Entrez Gene Database, 51225)

Set type: biological term
Association: gene-biological term associations from literature-supported statements describing functions of genes
Measurement: association by literature curation

Genes (5):
ABI1 ABI2 ABI3 ABL1 WASF1
